# cellular response to tumor necrosis factor

Organism: Sus scrofa
Source: Gene Ontology annotations
Aspect: biological process
Evidence codes: IEA electronic annotation; ISS sequence or structural similarity

Any process that results in a change in state or activity of a cell (in terms of movement, secretion, enzyme production, gene expression, etc.) as a result of a tumor necrosis factor stimulus.

Genes annotated directly (1):
- CHI3L1 (chitinase 3 like 1): involved in, ISS

Genes annotated directly: involved in, IEA (34):
HYAL2 GATA3 CRHBP CHUK GSDME TRADD BRCA1 NFE2L2 RIPK1 NKX3-1 ARHGEF18 GBA1 CACTIN NR1D1 OCSTAMP RELA HYAL1 ARHGEF2 ASAH1 ADAMTS7 BAG4 GBP1 GPER1 CIB1 NFKB1
CCL2 ADAMTS12 ARHGEF28 DCSTAMP CXCL8 SFRP1 DAB2IP HAS2 F1SCI4

Further genes annotated to more specific terms (35):
TNFRSF1B, TNF, TNFRSF17, TNFRSF11A, TNFRSF18, TIFA, JAK2, TRAF5, PLVAP, TRAF2, TNFSF18, TNFRSF4, TRAF3, TNFRSF1A, TNFSF11, TRAF1, BIRC2, NFKBIA, CD70, TRAF6, TNFRSF13C, NOL4L, IKBKB, LOC100622590, FOXO3,
A0A287BEA6, CARD14, PTK2B, ST18, TXNDC17, RRAGA, ADAM17, STAT1, FAS, NSMAF

Identifier: GO:0071356
Synonyms: cellular response to TNF
Parent terms: is a response to tumor necrosis factor; is a cellular response to cytokine stimulus
Child terms with annotated genes: tumor necrosis factor-mediated signaling pathway (41)
